GO term: trehalose metabolic process
Species: Arabidopsis thaliana
Database: Gene Ontology annotations
Description: The chemical reactions and pathways involving trehalose, a disaccharide that consists of two molecules of glucose and is isomeric with sucrose.
Identifier: GO:0005991
Synonyms: mycose metabolic process; mycose metabolism; mykose metabolic process; mykose metabolism; trehalose metabolism
Parent terms: is a disaccharide metabolic process
Child terms with annotated genes: trehalose biosynthetic process (22); trehalose catabolic process (1)
Aspect: biological process
Evidence codes: IEA electronic annotation; IMP mutant phenotype; TAS traceable author statement

Genes annotated directly (2):
- SWEETIE (HEAT repeat-containing protein): acts upstream of or within, IMP PMID:18452589
- TPS1 (trehalose-6-phosphate synthase): acts upstream of or within, TAS PMID:15667325 | involved in, IEA

Genes annotated directly: involved in, IEA (11):
ATTPS6, TPS10, TPS11, TPS2, TPS3, TPS4, TPS5, TPS7, TPS8, TPS9, TRE1

Further genes annotated to more specific terms (11):
TPPC NAC042 TPPG TPPD TPPJ TPPI ATTPPA TPPE TPPB TPPF TPPH
